Gene list: SMARCA4
Species: Homo sapiens
Database: Harmonizome dataset Pathway Commons Protein-Protein Interactions
Description: SWI/SNF related, matrix associated, actin dependent regulator of chromatin, subfamily a, member 4. The protein encoded by this gene is a member of the SWI/SNF family of proteins and is similar to the brahma protein of Drosophila. Members of this family have helicase and ATPase activities and are thought to regulate transcription of certain genes by altering the chromatin structure around those genes. The encoded protein is part of the large ATP-dependent chromatin remodeling complex SNF/SWI, which is required for transcriptional activation of genes normally repressed by chromatin. In addition, this protein can bind BRCA1, as well as regulate the expression of the tumorigenic protein CD44. Mutations in this gene cause rhabdoid tumor predisposition syndrome type 2. Multiple transcript variants encoding different isoforms have been found for this gene. [provided by RefSeq, May 2012] (NCBI Entrez Gene Database, 6597)
Link: http://www.ncbi.nlm.nih.gov/gene/6597
Set type: interacting protein
Association: protein-protein associations from low-throughput or high-throughput protein-protein interaction data
Measurement: association by data aggregation

Genes (1308):
AAK1, AAMP, AARS1, ACAT1, ACOT8, ACOX1, ACP1, ACP2, ACSM3, ACTA1, ACTA2, ACTB, ACTBL2, ACTC1, ACTL6A, ACTN4, ACTR2, ACTR3, ADAMTSL4, ADD1, ADNP, ADNP2, AFDN, AGFG1, AGL,
AGO1, AGO2, AGRN, AHDC1, AHNAK, AHR, AHSA1, AIMP1, AIMP2, AK2, AKR7A2, ALB, ALDH18A1, ALDH3A2, ALDOA, ALYREF, ANGPTL4, ANK2, ANKFY1, ANKHD1, ANKRD17, ANP32A, ANP32B, ANXA2, AP2A1,
AP2B1, APOB, APOE, APRT, AR, ARC, ARCN1, ARG1, ARHGEF2, ARID1A, ARID1B, ARID2, ARL2, ARPC3, ARPC4, ASNS, ATAD3A, ATE1, ATF3, ATG16L1, ATG3, ATG4B, ATG7, ATP5F1A, ATP5F1B,
ATP5F1C, ATP5ME, ATP5PO, ATP6V1G2, ATXN2L, AURKA, AURKB, AZGP1, AZI2, BARD1, BAZ1B, BAZ2A, BCAP31, BCL2L2-PABPN1, BCL6, BCL7A, BCL7B, BCL7C, BLM, BLVRB, BMI1, BMP2K, BRCA1, BRD7, BRWD1,
BTAF1, BUB3, C18orf32, C1QBP, C2orf69, CAB39, CAD, CALCOCO2, CALM1, CALR, CAMK2D, CAMK2G, CAMKK2, CAND1, CANX, CAPN1, CAPNS1, CAPRIN1, CAPZA1, CAPZB, CARM1, CASKIN1, CAT, CBFA2T2, CBFA2T3,
CBL, CBX1, CBX3, CBX5, CBX8, CCAR1, CCDC148, CCND1, CCNE1, CCNT1, CCT2, CCT3, CCT4, CCT5, CCT6A, CCT7, CCT8, CD2AP, CDC14B, CDC37, CDC42, CDC5L, CDCA7, CDCA8, CDK1,
CDK19, CDK3, CDK4, CDK8, CDKN2A, CDSN, CDX2, CDYL, CEBPA, CEBPB, CENPF, CFL1, CGGBP1, CHAF1A, CHAF1B, CHAMP1, CHCHD3, CHD3, CHD4, CHD5, CHD7, CHFR, CHMP2A, CHMP4B, CHMP5,
CHTOP, CIITA, CIRBP, CKAP4, CKB, CLIC1, CLTA, CLTC, CLTCL1, CNOT1, COASY, COL8A1, COPA, COPB1, COPB2, COPS5, CORO1C, CPSF2, CPSF6, CPSF7, CREB1, CREBBP, CRKL, CSE1L, CSNK2A1,
CSNK2B, CSTA, CTBP1, CTNNB1, CTPS1, CTSA, CTSD, CTSH, CUL3, CYCS, CYFIP1, CYFIP2, DAP3, DARS1, DAZAP1, DBN1, DCD, DDOST, DDR1, DDX1, DDX17, DDX18, DDX21, DDX24, DDX39B,
DDX3X, DDX5, DDX6, DECR1, DEK, DGAT2L7P, DHX15, DHX16, DHX30, DHX36, DHX9, DIAPH1, DIMT1, DLAT, DLST, DMAP1, DNAJA1, DNAJC10, DNAJC7, DNM2, DNMT1, DOCK7, DOK1, DOK7, DPF1,
DPF2, DPF3, DRG1, DSC1, DSG1, DSG4, DSN1, DSP, DST, DTNA, DUT, DYNC1H1, DYNC1I2, DYNC1LI1, DYNC1LI2, DYNLL1, E2F1, E2F4, E2F5, E2F6, EBNA1BP2, EDC4, EEA1, EED, EEF1A1,
EEF1A1P5, EEF1A2, EEF1B2, EEF1D, EEF1E1, EEF1G, EEF2, EFTUD2, EGFR, EHMT1, EHMT2, EIF2AK2, EIF2S1, EIF3A, EIF3B, EIF3C, EIF3D, EIF3E, EIF3F, EIF3I, EIF3K, EIF3L, EIF4A1, EIF4A3, EIF4E,
EIF4G1, EIF4G2, EIF4H, EIF5B, ELAVL1, EMD, ENO1, ENO2, EPAS1, EPN1, EPPK1, EPRS1, EPS15, EPS15L1, ERLIN1, ESD, ESR1, ESYT1, ETF1, ETS2, EWSR1, EXOSC10, EXOSC3, FANCA, FARSB,
FASN, FAT1, FAU, FBL, FBXO6, FER, FKBP5, FLG2, FLNA, FLNB, FLNC, FLOT1, FMN1, FSCN1, FTO, FTSJ3, FUBP1, FUBP3, FUS, G3BP1, G3BP2, GABARAP, GABARAPL2, GAK, GALK1,
GANAB, GAPDH, GARS1, GART, GATA1, GCN1, GEMIN5, GFAP, GM2A, GMNN, GMPS, GNAI3, GNB1L, GNL3, GOLGA2, GOLGA7, GOLGB1, GP1BB, GPC6, GPI, GPRC5A, GRB2, GRB7, GRWD1, GSK3A,
GSK3B, GSTK1, GSTP1, GTF2A1, GTF2B, GTF2E1, GTF2E2, GTF2F1, GTF2H4, GTF2I, GTF3C3, GTPBP4, GUCY2F, H1-1, H1-10, H1-2, H1-4, H1-5, H2AC4, H2AC7, H2AX, H2AZ2, H2BC13, H2BC21, H2BC3,
H2BC7, H3-3A, H3-4, H3-5, H3C15, H3C2, H4C6, HACD3, HADHA, HADHB, HAT1, HBA2, HBE1, HBG1, HBG2, HBZ, HDAC1, HDAC2, HDAC3, HDAC6, HDAC9, HEATR1, HEBP1, HEMGN, HIF1A,
HIP1, HIP1R, HMGA1, HMGB1, HMGB2, HNRNPA0, HNRNPA1, HNRNPA2B1, HNRNPA3, HNRNPAB, HNRNPC, HNRNPD, HNRNPDL, HNRNPF, HNRNPH1, HNRNPH2, HNRNPH3, HNRNPK, HNRNPL, HNRNPM, HNRNPR, HNRNPU, HNRNPUL1, HNRNPUL2, HRNR,
HSD17B10, HSD17B4, HSF1, HSF4, HSP90AA1, HSP90AA2P, HSP90AB1, HSP90B1, HSPA1B, HSPA1L, HSPA4, HSPA4L, HSPA5, HSPA6, HSPA7, HSPA8, HSPA9, HSPB1, HSPD1, HSPE1, HSPH1, HTATSF1, HYOU1, IARS1, IDS,
IGF2BP1, IGF2BP2, IGF2BP3, IGF2R, IGHG1, IKBKE, IKZF1, ILF2, ILF3, IMPDH2, INCENP, ING1, INPPL1, INTS1, IPO5, IPO7, IPO8, IQGAP1, IRF1, IRGQ, IST1, ITGA4, ITGA5, ITGB1, ITGB4,
ITSN2, JUNB, JUP, KARS1, KAT2A, KAT2B, KAT5, KAT8, KCTD20, KDM6A, KEAP1, KHSRP, KIDINS220, KIF23, KIF2C, KLB, KLF1, KLF4, KLHL7, KPNA1, KPNA2, KPNA3, KPNA4, KPNA5, KPNA6,
KPNB1, KRT1, KRT10, KRT13, KRT14, KRT15, KRT16, KRT17, KRT18, KRT19, KRT2, KRT24, KRT3, KRT31, KRT33B, KRT35, KRT5, KRT6A, KRT6B, KRT6C, KRT7, KRT71, KRT73, KRT75, KRT76,
KRT77, KRT78, KRT8, KRT80, KRT82, KRT85, KRT9, KTN1, KYAT3, LANCL1, LARP1, LARS1, LDB1, LDHA, LDHB, LGALS3BP, LIMS1, LIN7A, LMNA, LMNB1, LRIF1, LRPPRC, LRRC15, LRRC59, LSM3,
LUC7L2, LYAR, LYL1, LYPLA1, LYPLA2, MACF1, MACROD1, MACROH2A1, MAML1, MAP1B, MAP3K11, MAP4, MAP7D3, MAPK1, MAPK14, MAPK8, MAPRE1, MARK1, MARK2, MARK3, MARK4, MARS1, MATR3, MAU2, MBD3,
MBNL1, MCCC2, MCM2, MCM3, MCM4, MCM5, MCM6, MCM7, MCPH1, MDH2, MDM2, MDN1, MED1, MED17, MED21, MED6, MELK, MEMO1, MET, MIF, MIS12, MMP16, MOV10, MPHOSPH6, MPP2,
MRE11, MRPL19, MRPL43, MRTFA, MRTO4, MSH2, MSH3, MSH6, MSN, MTCL2, MTHFD1, MTPN, MTREX, MVP, MYBBP1A, MYC, MYEF2, MYH10, MYH9, MYL4, MYL6, MYO18A, MYO5A, MYO5C, MYOCD,
MYOD1, MYOG, NAA38, NACA, NAP1L1, NAP1L4, NARF, NAT10, NBR1, NCAPG, NCBP1, NCOR1, NCOR2, NDUFA2, NEDD4, NEK9, NEUROD1, NEUROG2, NF1, NFE2L2, NFKB1, NINL, NIP7, NIPBL, NIPSNAP1,
NIPSNAP2, NLN, NOC3L, NOM1, NONO, NOP2, NOP56, NOTCH1, NPM1, NQO1, NQO2, NR1H2, NR2C1, NR3C1, NR4A2, NRF1, NSD2, NSL1, NSUN2, NTPCR, NUCLEOLIN, NUDT1, NUDT21, NUMA1, NUP153,
NUP155, NUP188, NUP205, NUP210, NUP214, NUP88, NUP93, NUP98, OGT, P4HB, PABPC1, PABPC4, PABPN1, PACS1, PAICS, PAIP2, PALS2, PARP1, PAX6, PBRM1, PBX1, PCBP1, PCBP2, PCMT1, PCNA,
PDCD6, PDCD6IP, PDHB, PDIA3, PDIA6, PDPK1, PDXK, PEBP1, PES1, PFDN2, PFKL, PFKP, PFN1, PFN2, PGAM5, PHB1, PHB2, PHF10, PHF5A, PHGDH, PICALM, PIK3R2, PIM1, PIN1, PKM,
PKN1, PKN2, PKP1, PLEC, PLOD1, PLOD3, PLRG1, PMF1, PML, PMS2, PMVK, PNMA1, PNMA2, POGZ, POLR1A, POLR2A, POLR2E, POM121, POTEE, PPA1, PPAN, PPARG, PPIA, PPID, PPIH,
PPIL1, PPP1CA, PPP1CB, PPP1CC, PPP2CA, PPP2CB, PPP2R1A, PPP2R5A, PPP2R5E, PPP3CB, PPT1, PRDX1, PRDX2, PRDX3, PRDX4, PRDX6, PRKAA1, PRKAA2, PRKAB1, PRKAB2, PRKACA, PRKAG1, PRKAG2, PRKCA, PRKCD,
PRKCI, PRKDC, PRMT1, PRMT5, PRPF19, PRPF3, PRPF38B, PRPF4, PRPF6, PRPF8, PRPH, PRR14, PRRC2C, PSMA1, PSMA2, PSMA3, PSMA4, PSMA5, PSMA6, PSMA7, PSMB1, PSMB6, PSMC1, PSMC2, PSMC3,
PSMC4, PSMC5, PSMC6, PSMD1, PSMD12, PSMD13, PSMD2, PSMD3, PSMD9, PSME3, PSPC1, PTBP1, PTGES3, PTPN23, PUF60, PUM1, PURA, PWP1, PYCR1, PYGL, QARS, QKI, RAB11FIP5, RAB35, RAB5C,
RAC1, RAC2, RACK1, RAD50, RAE1, RALY, RAN, RANBP1, RANBP2, RANBP6, RANGAP1, RAP1A, RAP2B, RARS1, RAVER1, RB1, RBBP4, RBBP7, RBL1, RBL2, RBM14, RBM28, RBM3, RBM34, RBM39,
RBM4, RBM4B, RBMX, RBMXL2, RBPJ, RCBTB1, RCC1, RCC2, RCN2, RCOR1, RECQL, RELB, REST, RFC1, RFC2, RFC4, RFXAP, RIF1, RLF, RNF2, RNF41, RO60, RPA1, RPAP3, RPL10,
RPL10A, RPL10L, RPL11, RPL12, RPL13, RPL13A, RPL14, RPL15, RPL17, RPL18, RPL18A, RPL19, RPL21, RPL22, RPL23, RPL23A, RPL24, RPL26, RPL26L1, RPL27, RPL27A, RPL28, RPL3, RPL30, RPL31,
RPL32, RPL34, RPL35, RPL35A, RPL36, RPL38, RPL4, RPL5, RPL6, RPL7, RPL7A, RPL8, RPLP0, RPLP1, RPLP2, RPN1, RPN2, RPS10, RPS11, RPS12, RPS13, RPS14, RPS15A, RPS16, RPS17,
RPS18, RPS19, RPS2, RPS20, RPS21, RPS23, RPS24, RPS25, RPS26, RPS27, RPS27L, RPS28, RPS3, RPS3A, RPS4X, RPS5, RPS6, RPS6KA1, RPS6KA3, RPS6KA4, RPS6KA5, RPS6KA6, RPS7, RPS8, RPS9,
RPSA, RPTN, RRBP1, RRP1, RSF1, RSL1D1, RTCB, RTRAF, RUNX1, RUNX1T1, RUVBL1, RUVBL2, RXRA, S100A7, S100A8, S100A9, SACK1H, SAP30, SAR1B, SARS1, SART3, SCAI, SCAP, SDCBP, SDHA,
SDHB, SEC23A, SEC23B, SEC24C, SEC61B, SENP7, SERBP1, SERPINB12, SERPINB3, SERPINH1, SETD7, SF1, SF3A1, SF3B1, SF3B2, SF3B3, SF3B4, SFPQ, SGO1, SH3GL3, SIK2, SIK3, SIN3A, SIN3B, SIRT7,
SKIL, SLC25A3, SLC25A5, SLIRP, SMAD2, SMAD3, SMAD4, SMARCA1, SMARCA2, SMARCA5, SMARCAD1, SMARCB1, SMARCC1, SMARCC2, SMARCD1, SMARCD2, SMARCD3, SMARCE1, SMC1A, SMC2, SMC4, SMCHD1, SMG6, SND1, SNIP1,
SNRNP200, SNRNP27, SNRNP40, SNRNP70, SNRPA, SNRPA1, SNRPB, SNRPB2, SNRPC, SNRPD1, SNRPD2, SNRPD3, SNRPE, SNRPF, SNRPG, SNU13, SNX3, SP1, SPOP, SPR, SPTAN1, SPTBN1, SQSTM1, SRF, SRGAP3,
SRI, SRP14, SRP9, SRSF1, SRSF10, SRSF11, SRSF2, SRSF3, SRSF4, SRSF5, SRSF6, SRSF7, SRSF9, SS18, SS18L1, SSB, SSBP1, SSBP2, SSBP3, SSBP4, SSH1, SSR4, SSRP1, STAT1, STAT2,
STAT3, STAT5A, STBD1, STIP1, STK10, STK11, STK3, STK33, STK4, STMN1, STRADA, STRADB, STRAP, STRBP, SUB1, SUMO1, SUMO2, SUPT16H, SUPT6H, SURF4, SUV39H1, SUV39H2, SUZ12, SYK, SYNCRIP,
TAF1, TAF10, TAF15, TAF9, TAGLN2, TAL1, TANK, TARDBP, TARS1, TBC1D15, TBC1D2B, TBK1, TBP, TBX5, TCERG1, TCF12, TCF3, TCF4, TCP1, TDP1, TERT, TET2, TFAM, TFG, TFRC,
TGM1, TGM3, THOC2, THOC6, THRB, TIA1, TIAL1, TIMM50, TLN1, TMC1, TMEM160, TMF1, TMPO, TNIK, TNK1, TNK2, TNPO1, TNRC6B, TOMM34, TOP1, TOP2A, TOP2B, TOPBP1, TP53, TP53BP1,
TP53RK, TPR, TRA2A, TRAP1, TRIM21, TRIM28, TRIM33, TRIM45, TRMT13, TSLIG3A, TSR2, TTBK2, TTC9C, TTK, TTLL12, TTN, TUBA1A, TUBA1B, TUBA1C, TUBA4A, TUBB, TUBB1, TUBB3, TUBB4B, TUBB6,
TUBG1, TUFM, TUT4, TXN, TYMS, U2AF1, U2AF2, UBA5, UBA52, UBAP2L, UBC, UBE2M, UBE2NL, UBE2O, UBR4, UCK2, ULK1, ULK3, UNC80, UPF1, USF1, USP11, USP7, USP9X, UTP18,
UTRN, VAMP8, VAPA, VARS1, VCAM1, VCP, VDAC2, VDR, VIM, VPS35, VSIG8, VTA1, WBP2, WDR36, WDR5, WDR62, WDR77, WIZ, WRN, WWOX, XPO1, XPO5, XRCC4, XRCC5, XRCC6,
XRN2, YAE1, YAF2, YARS1, YBX1, YBX3, YEATS4, YES1, YTHDF2, YWHAB, YWHAE, YWHAG, YWHAH, YWHAQ, YWHAZ, ZBED4, ZEB1, ZFP1, ZFP82, ZMIZ2, ZMYM3, ZMYND11, ZMYND8, ZNF16, ZNF195,
ZNF227, ZNF264, ZNF274, ZNF280D, ZNF283, ZNF302, ZNF324, ZNF324B, ZNF326, ZNF45, ZNF460, ZNF462, ZNF483, ZNF518A, ZNF552, ZNF566, ZNF568, ZNF569, ZNF585A, ZNF585B, ZNF620, ZNF625, ZNF638, ZNF649, ZNF670,
ZNF688, ZNF689, ZNF724, ZNF747, ZNF764, ZNF773, ZNF8, ZNF829
